Organism: Bos taurus
Source: Gene Ontology annotations
Aspect: biological process
Evidence codes: IBA biological aspect of ancestor

Genes annotated directly (1):
- FAM110C (family with sequence similarity 110 member C): involved in, IBA

Further genes annotated to more specific terms (117):
YAP1, TWF1, CEP120, CCDC88A, FNBP1L, IFT140, ATG3, SH3YL1, EPS8L3, WASF2, ATP8B1, HRG, DCDC2, GDI2, ACTR3, TNIK, MYO3A, RAB11B, NCKAP1, EVL, TMEM216, DOCK11, FUZ, COBL, PPP1R35,
EPS8L2, CUL3, MYO10, MCIDAS, RABL3, AKT1, ARHGAP35, SEPTIN7, HRAS, KIF9, RAC1, MAPK15, RABEP2, WAS, CYLD, ARF6, MIEN1, AVIL, CDC42EP4, MSTN, PRKCD, RAB11A, ZMYND10, WDR44, PLEKHM1,
DYNC2LI1, RAP2A, RAPGEF6, KCTD10, TWF2, CCP110, PFN2, LUZP1, TAPT1, ODAD3, WNT1, WRAP73, LIMA1, LIMK2, TSLIG3A, STK26, ABITRAM, CDC42, IFT20, MPHOSPH9, NRP1, PLEK2, DEF8, ENTR1, CDC42EP2,
RAC2, RIPOR2, PIK3CA, PODXL, CNTROB, TRIM32, GSK3B, SAXO1, TRPM2, CDC42EP1, TESK1, FMR1, DMTN, LPAR1, SYNE2, MYO3B, KCTD17, KANK1, IL5, NDEL1, CEP135, ATG5, CYFIP1, ODF2L, FER,
F2RL1, MARCHF7, ACTR2, ARPC2, IFT88, CDC42EP5, PPP1R16B, CROCC, SEPTIN9, PLCE1, HCK, ARF4, PALM, ODF2, CSF2, GPM6A, CDK10

GO term: regulation of cell projection assembly
Any process that modulates the rate, frequency, or extent of cell projection assembly.
Identifier: GO:0060491
Parent terms: is a regulation of cell projection organization; is a regulation of cellular component biogenesis
Regulates: regulates cell projection assembly
Child terms with annotated genes: regulation of plasma membrane bounded cell projection assembly (117)
